Gene list: ribosome disassembly
Species: Homo sapiens
Database: Harmonizome dataset GO Biological Process Annotations 2025
Description: The disaggregation of a ribosome into its constituent components; includes the dissociation of ribosomal subunits. (Gene Ontology, GO_0032790)
Link: http://amigo.geneontology.org/amigo/term/GO:0032790
Set type: biological process
Association: gene-biological process associations from curated gene annotations
Measurement: association by literature curation

Genes (41):
- ABCE1 (ATP binding cassette subfamily E member 1)
- ANKZF1 (ankyrin repeat and zinc finger peptidyl tRNA hydrolase 1)
- ASCC2 (activating signal cointegrator 1 complex subunit 2)
- ASCC3 (activating signal cointegrator 1 complex subunit 3)
- CDK5RAP3 (CDK5 regulatory subunit associated protein 3)
- DDRGK1 (DDRGK domain containing 1)
- DENR (density regulated re-initiation and release factor)
- EIF2D (eukaryotic translation initiation factor 2D)
- EIF4E2 (eukaryotic translation initiation factor 4E family member 2)
- ELAC1 (elaC ribonuclease Z 1)
- GCN1 (GCN1 activator of EIF2AK4)
- GFM2 (GTP dependent ribosome recycling factor mitochondrial GFM2)
- GIGYF2 (GRB10 interacting GYF protein 2)
- HBS1L (HBS1 like translational GTPase)
- KLHDC10 (kelch domain containing 10)
- LTN1 (listerin E3 ubiquitin protein ligase 1)
- MCTS1 (MCTS1 re-initiation and release factor)
- MRPL58 (mitochondrial ribosomal protein L58)
- MRRF (mitochondrial ribosome recycling factor)
- MTIF2 (mitochondrial translational initiation factor 2)
- MTIF3 (mitochondrial translational initiation factor 3)
- MTRES1 (mitochondrial transcription rescue factor 1)
- MTRFR (mitochondrial translation release factor in rescue)
- NEMF (nuclear export mediator factor)
- PELO (pelota mRNA surveillance and ribosome rescue factor)
- PTRH1 (peptidyl-tRNA hydrolase 1 homolog)
- RACK1 (receptor for activated C kinase 1)
- RCHY1 (ring finger and CHY zinc finger domain containing 1)
- RNF14 (ring finger protein 14)
- RNF25 (ring finger protein 25)
- SAYSD1 (SAYSVFN motif domain containing 1)
- SKIC2 (SKI2 subunit of superkiller complex)
- SKIC3 (SKI3 subunit of superkiller complex)
- SKIC8 (SKI8 subunit of superkiller complex)
- TCF25 (TCF25 ribosome quality control complex subunit)
- TRIP4 (thyroid hormone receptor interactor 4)
- TRNT1 (tRNA nucleotidyl transferase 1)
- UFL1 (UFM1 specific ligase 1)
- UFSP2 (UFM1 specific peptidase 2)
- USP32 (ubiquitin specific peptidase 32)
- ZNF598 (zinc finger protein 598, E3 ubiquitin ligase)
